Organism: Rattus norvegicus
Source: Gene Ontology annotations
Aspect: biological process
Evidence codes: ISO sequence orthology

Genes annotated directly (1):
- Atg4b (autophagy related 4B, cysteine peptidase): involved in, ISO

GO term: otolith mineralization completed early in development
The formation of otoliths during embryogenesis with completion in early postembryonic development. Formation occurs by precipitation of specific crystal forms of calcium carbonate around an organic core of extracellular matrix proteins. Otoconia (otoliths) are small (~10 micron) dense extracellular particles present in the otolith end organs of the vertebrate inner ear.
Identifier: GO:0031173
Synonyms: otoconia mineralization; otoconium mineralization
Parent terms: is a otolith mineralization
